Gene set: anemia
Species: Mus musculus (genes given as human orthologs)
Database: Harmonizome dataset MPO Gene-Phenotype Associations
Description: A reduction in the number of circulating erythrocytes or in the quantity of hemoglobin. (Experimental Factor Ontology, EFO_0004272)
Link: http://www.informatics.jax.org/searches/Phat.cgi?id=MP:0001577
Set type: phenotype
Association: gene-phenotype associations from phenotyping studies of knockout mice
Measurement: association by various assays depending on phenotype

Genes (246):
EP400, IGF2BP1, COP1, PKNOX1, RAF1, FECH, INHBA, IL6ST, SCIMP, SOD2, EPOR, ENG, NFKB2, NLRP3, SSBP2, TSHR, JARID2, BIN3, MDM2, EGR1, MAP2K4, PRDX1, IL2RB, GATA1, CCNE1,
TCEA1, E2F4, PRDX2, XBP1, STEAP3, PRKAA1, GIMAP1-GIMAP5, FGFRL1, BLM, PDGFRB, CDK5RAP2, ZFPM1, SH2B3, EP300, ZFP36L2, IKZF1, ITGB1, TF, NFATC1, HLX, PTCH2, TMOD1, RB1, NKX2-5, FCER1G,
HBZ, SENP1, PINX1, NFE2L2, HYAL2, CD47, DIAPH1, SLC20A1, SNAI2, MED30, SPI1, RPL38, SLC4A1, ALAS2, MIR144, PRKAG1, MEFV, TRAF6, TTC7A, CBY1, SLC4A4, MTUS1, INPP5D, TAPT1, APC,
FSHR, FOXO3, COMMD3-BMI1, ATF4, NEK1, IL2RA, KDM6A, SPTB, NFE2L1, ALOX15, PBX1, INHA, JAK1, ADD1, L3MBTL3, ZC3H12A, EPB42, TPI1, MGAT1, CTSG, ATP4A, POLG, G6PD, HPRT1, LDHA,
RUNX2, TET2, KRAS, C3, BUB1, TNFSF11, AHSP, SLC7A1, MAN2A1, BRD1, PDCD10, HEPH, ERF, PLVAP, SCARB1, UNC13D, KMT2A, MPV17, NCKAP1L, AGR2, ESR2, CP, LAT, SLC11A2, TMEM14C,
TMPRSS6, POU2F1, ATP11C, MED24, KLF2, RAD50, TIPARP, FN1, FOXP3, SIPA1, ITGA2B, COL4A1, CBFA2T3, AP4E1, WDR1, TMOD3, TAL1, JAK2, TXNRD2, MPL, KLF1, OSMR, CCBE1, GPC4, SMAP1,
CD59, LAMA4, ABCG5, RELB, PKLR, ERCC2, WWOX, FCGR2A, TFRC, SLC25A19, EIF2AK1, USP18, TNFRSF11A, EPO, MYO1E, ARHGAP1, RUNX1, DIDO1, TNIP1, FCGR1A, LCAT, PRKG1, TFR2, MAPK14, NFE2,
ITGB3, MGAT2, ADD2, PICALM, SAP30BP, DKC1, HK1, XPA, PTGS2, DNASE2, LYN, ARF6, BNIP3L, DAP3, NPRL3, FERMT3, RASA3, HBA1, MYCN, FASLG, RC3H1, SPTA1, KLF3, NFAT5, EDARADD,
NCOR1, ARID4A, LGMN, HMOX1, PGM3, DMTN, SAMD9L, ZFP36L1, KIT, RPL27A, CREBBP, MIR451A, NOTCH1, FLI1, FLVCR1, SLC40A1, ANK1, TULP3, NPM1, C1GALT1, ASXL1, CLEC1B, NFKBIA, C1QBP, LIG1,
GATA2, SGPL1, TG, LHX2, TP53, FCGR2B, RHBDF1, KITLG, UNC93B1, IL10, SYMPK, EXOC6, NPHP3, MYB, IL2, EPB41, UROS, HLA-DQB1, PTPN2, PDGFB, TSPAN33
